GUG codon-amino acid adaptor activity
Nakaseomyces glabratus CBS 138, Gene Ontology annotations

A triplet codon-amino acid adaptor activity that recognizes a GUG codon.

Identifier: GO:0033452
Synonyms: GTG codon-amino acid adaptor activity
Parent terms: is a triplet codon-amino acid adaptor activity
Aspect: molecular function
Evidence codes: ISM sequence model

Genes annotated directly (1):
- tV(CAC)1 (tRNA-Val): enables, ISM PMID:9023104
